Phenotype: resistance to chemicals: decreased (1,2,3,4,6-O-pentagalloyl-glucose)
Species: Candida albicans SC5314
Database: Candida Genome Database phenotype annotations
Parent terms: is a resistance to chemicals: decreased

Genes whose perturbation gives this phenotype (1):
- ENO1 (phosphopyruvate hydratase): repressible, heterozygous diploid, classical genetics, increased sensitivity in the presence of doxycycline PMID:39853121
